glycogen storage disease III
Homo sapiens, Alliance of Genome Resources disease annotations

A glycogen storage disease that is characterized by an accumulation of abnormal glycogen with short outer chains and that has material basis in homozygous or compound heterozygous mutation in the AGL gene, which encodes the glycogen debrancher enzyme, on chromosome 1p21.

Identifier: DOID:2748
Synonyms: amylo-1,6-glucosidase deficiencies; Amylo 1,6 Glucosidase Deficiency; Cori's Disease; Cori Disease; Coris Disease; Debrancher deficiencies
Parent terms: is a autosomal recessive disease; is a glycogen storage disease
Evidence codes: IAGP association of genotype and phenotype; IEA electronic annotation

Associated genes (1):
- AGL (amylo-alpha-1,6-glucosidase and 4-alpha-glucanotransferase): implicated via orthology, IEA based on Agl (Mmu) | implicated, IAGP; IAGP PMID:8755644; IAGP PMID:16705713
